heparin proteoglycan biosynthetic process
Sus scrofa, Gene Ontology annotations

The chemical reactions and pathways resulting in the formation of heparin proteoglycans, which consist of a core protein linked to a heparin glycosaminoglycan. The heparin chain is composed of the repeating disaccharide unit beta-(1,4)-N-acetyl-D-glucosamine-alpha-(1,4)-hexuronic acid, the former being either sulfated or deacetylated on its amino group as well as sulfated on one of its hydroxyl groups, and the latter being a mixture of sulfated and nonsulfated D-glucuronic and L-iduronic acids. Heparin is similar to heparan sulfate but it contains more N-sulfate and O-sulfate groups. Heparin chains are covalently linked to serine/threonine residues (O-linked) of the core protein via a tetrasaccharide linker sequence (xylose-galactose-galactose-glucuronate).

Identifier: GO:0030210
Synonyms: heparin anabolism; heparin biosynthesis; heparin formation; heparin synthesis
Parent terms: is a heparin proteoglycan metabolic process; is a protein O-linked glycosylation via xylose
Aspect: biological process
Evidence codes: IEA electronic annotation

Genes annotated directly: involved in, IEA (5):
NDST3, NDST4, NDST2, GLCE, SLC10A7
